Organism: Homo sapiens
Source: miEAA, GO Annotations indirect mature

microRNAs (21):
hsa-miR-1249-5p, hsa-miR-1321, hsa-miR-149-3p, hsa-miR-26b-5p, hsa-miR-4433b-3p, hsa-miR-4510, hsa-miR-4728-5p, hsa-miR-4739, hsa-miR-4756-5p, hsa-miR-488-3p, hsa-miR-5681a, hsa-miR-6127, hsa-miR-6129, hsa-miR-6130, hsa-miR-6133, hsa-miR-6730-5p, hsa-miR-6785-5p, hsa-miR-6797-5p, hsa-miR-6883-5p, hsa-miR-7106-5p, hsa-miR-766-5p

microRNA set: voltage-gated potassium channel activity involved in SA node cell action potential repolarization (GO:0086090)
